Organism: Rattus norvegicus
Source: Gene Ontology annotations
Aspect: biological process
Evidence codes: IEA electronic annotation; ISO sequence orthology

Genes annotated directly (1):
- Sfrp2 (secreted frizzled-related protein 2): involved in, IEA; ISO

GO term: negative regulation of dermatome development
Any process that decreases the rate, frequency, or extent of the progression of the dermatome over time, from its initial formation to the mature structure. The dermatome is the portion of a somite that will form skin.
Identifier: GO:0061185
Parent terms: is a negative regulation of embryonic development; is a regulation of dermatome development
Regulates: negatively regulates dermatome development
